# GO0042641 actomyosin

Organism: Rattus norvegicus
Source: miEAA, miRWalk GO mature

microRNAs (8):
- rno-miR-24-3p
- rno-miR-29c-3p
- rno-miR-30a-5p
- rno-miR-497-5p
- rno-miR-290
- rno-miR-298-5p
- rno-miR-29a-3p
- rno-miR-29b-3p
